Gene list: Signal transduction by L1
Species: Homo sapiens
Database: Enrichr library BioPlanet 2019
Set type: genes taking part in a curated pathway
Resource: https://tripod.nih.gov/bioplanet/

Genes (35):
FGFR1, AP2A2, RPS6KA4, RAC1, NCAM1, RPS6KA2, ITGAV, MAPK1, AP2S1, AP2A1, ITGB1, VAV2, MAP2K1, CSNK2A1, RPS6KA6, ITGA9, CSNK2A2, SH3GL2, AP2B1, CLTA, L1CAM, CSNK2B, ITGA2B, MAP2K2, NRP1,
ITGB3, RPS6KA3, RPS6KA5, MAPK3, AP2M1, PAK1, ITGA5, RPS6KA1, CLTC, EGFR
